GO term: protein desumoylation
Species: Bos taurus
Database: Gene Ontology annotations
Description: The process in which a SUMO protein (small ubiquitin-related modifier) is cleaved from its target protein.
Identifier: GO:0016926
Synonyms: desumoylation; protein desumolation
Parent terms: is a peptidyl-lysine modification; is a protein modification by small protein removal
Aspect: biological process
Evidence codes: IBA biological aspect of ancestor; IEA electronic annotation; ISS sequence or structural similarity

Genes annotated directly (7):
- HINT1 (histidine triad nucleotide binding protein 1): involved in, ISS
- SENP1 (SUMO specific peptidase 1): involved in, IBA
- SENP2 (SUMO specific peptidase 2): involved in, IBA; IEA
- SENP3 (SUMO specific peptidase 3): involved in, IBA
- SENP6 (SUMO specific peptidase 6): involved in, IEA
- SENP7 (SUMO specific peptidase 7): involved in, ISS; IBA; IEA
- USPL1 (ubiquitin specific peptidase like 1): involved in, IBA; IEA
